GO term: regulation of dense core granule exocytosis
Species: Danio rerio
Database: Gene Ontology annotations
Description: Any process that modulates the frequency, rate or extent of dense core granule exocytosis.
Identifier: GO:1905413
Synonyms: regulation of dense core vesicle exocytosis
Parent terms: is a regulation of calcium ion-dependent exocytosis
Regulates: regulates dense core granule exocytosis
Aspect: biological process
Evidence codes: IBA biological aspect of ancestor

Genes annotated directly (1):
- baiap3 (BAI1 associated protein 3): involved in, IBA
